Fetal Development-L2-Spleen-Mesothelial Cells
Homo sapiens, Enrichr library Azimuth 2023

Set type: marker genes of a cell type
Resource: https://azimuth.hubmapconsortium.org/

Genes (9):
- HBA1 (hemoglobin subunit alpha 1)
- HBA2 (hemoglobin subunit alpha 2)
- HBG1 (hemoglobin subunit gamma 1)
- HBG2 (hemoglobin subunit gamma 2)
- LHX9 (LIM homeobox 9)
- MSLN (mesothelin)
- PLA2G2A (phospholipase A2 group IIA)
- PRG4 (proteoglycan 4)
- SLPI (secretory leukocyte peptidase inhibitor)
